non-sequence-specific DNA binding, bending (GO:0044378)
Mus musculus, miEAA, GO Annotations indirect mature

microRNAs (1):
- mmu-miR-190a-5p
